Compound: WAY-620172
Species: Homo sapiens
Database: Probes & Drugs

Targets (4):
- FFP: biochemical pActivity 4.65
- AMPC: biochemical pActivity 5.3
- RORC (RAR related orphan receptor C): biochemical pActivity 4.45
- LMNA (lamin A/C): biochemical pActivity 5.35
